# negative regulation of autophagy

Organism: Aspergillus nidulans FGSC A4
Source: Gene Ontology annotations
Aspect: biological process
Evidence codes: IBA biological aspect of ancestor; IEA electronic annotation

Any process that stops, prevents, or reduces the frequency, rate or extent of autophagy. Autophagy is the process in which cells digest parts of their own cytoplasm.

Genes annotated directly (5):
- AN0641: involved in, IBA
- ANIA_00953 (GTR/RAG family Ras-related GTP-binding protein): involved in, IBA
- ANIA_08796 (Rag GTPase GTR1): involved in, IBA
- spt4 (transcription elongation factor SPT4): involved in, IEA
- tor (phosphatidylinositol kinase-related protein kinase torA): involved in, IEA

Identifier: GO:0010507
Parent terms: is a negative regulation of catabolic process; is a regulation of autophagy
Regulates: negatively regulates autophagy
Child terms with annotated genes: negative regulation of macroautophagy (1)
